Organism: Homo sapiens
Source: Gene Ontology annotations
Aspect: cellular component
Evidence codes: HDA high-throughput direct assay; IBA biological aspect of ancestor; IDA direct assay; IEA electronic annotation; IMP mutant phenotype; NAS non-traceable author statement; TAS traceable author statement

Genes annotated directly (45):
- APEX1 (apurinic/apyrimidinic endodeoxyribonuclease 1): located in, TAS PMID:12524539
- CALR (calreticulin): located in, IDA PMID:14726956
- DNAJC21 (DnaJ heat shock protein family (Hsp40) member C21): located in, NAS PMID:16952052
- EEF1A1 (eukaryotic translation elongation factor 1 alpha 1): is active in, IDA PMID:26651998; IDA PMID:36264623
- EIF2AK2 (eukaryotic translation initiation factor 2 alpha kinase 2): located in, TAS PMID:10390359
- EIF4G1 (eukaryotic translation initiation factor 4 gamma 1): located in, IMP PMID:18426977
- GCN1 (GCN1 activator of EIF2AK4): located in, NAS PMID:9234705
- HSPA14 (heat shock protein family A (Hsp70) member 14): colocalizes with, IDA PMID:16002468; IBA
- MRPS7 (mitochondrial ribosomal protein S7): is active in, IBA
- NCK1 (NCK adaptor protein 1): located in, IDA PMID:11959995
- NR0B1 (nuclear receptor subfamily 0 group B member 1): located in, IDA PMID:10848616; IEA
- NUFIP2 (nuclear FMR1 interacting protein 2): located in, IDA PMID:12837692
- OAS1 (2'-5'-oligoadenylate synthetase 1): located in, IDA (part of cellular response to interferon-beta) PMID:2434505
- PSMA6 (proteasome 20S subunit alpha 6): located in, IDA PMID:7681138
- RPL10L (ribosomal protein L10 like): located in, IEA | part of, IDA PMID:25901680
- RPL15 (ribosomal protein L15): located in, TAS PMID:9582194; IEA
- RPL22 (ribosomal protein L22): is active in, IEA | located in, IEA
- RPL23 (ribosomal protein L23): located in, NAS PMID:1874450; IEA
- RPL27 (ribosomal protein L27): located in, TAS PMID:8148381; IEA
- RPL36A (ribosomal protein L36a): located in, NAS PMID:3542712; IEA
- RPL3L (ribosomal protein L3 like): located in, TAS PMID:8921388; IEA
- RPL7A (ribosomal protein L7a): located in, IDA PMID:10848616; IEA
- RPL9 (ribosomal protein L9): located in, TAS PMID:8597601; IEA
- RPS10 (ribosomal protein S10): located in, NAS PMID:7772601
- RPS11 (ribosomal protein S11): located in, NAS PMID:3267208; IEA
- RPS13 (ribosomal protein S13): located in, NAS PMID:8332508; IEA
- RPS17 (ribosomal protein S17): located in, NAS PMID:3240863; IEA
- RPS18 (ribosomal protein S18): located in, NAS PMID:8441687; IEA
- RPS19 (ribosomal protein S19): located in, IDA PMID:17517689; IEA
- RPS23 (ribosomal protein S23): is active in, IBA | located in, NAS PMID:8415000; IEA
- RPS25 (ribosomal protein S25): located in, IDA PMID:1748303; NAS PMID:8020948
- RPS26 (ribosomal protein S26): located in, IEA | part of, IDA PMID:25957688
- RPS27 (ribosomal protein S27): located in, NAS PMID:8908372; IEA
- RPS28 (ribosomal protein S28): located in, IEA | part of, IDA PMID:25957688
- RPS29 (ribosomal protein S29): located in, IEA | part of, IDA PMID:25957688
- RPS3 (ribosomal protein S3): located in, IDA PMID:19059439; IDA PMID:19460357; IDA PMID:20217897
- RPS4X (ribosomal protein S4 X-linked): located in, HDA PMID:15883184; IEA | part of, IDA PMID:8139551
- RPS4Y1 (ribosomal protein S4 Y-linked 1): located in, IEA | part of, IDA PMID:8139551
- RPS5 (ribosomal protein S5): is active in, IBA
- RPS7 (ribosomal protein S7): located in, HDA PMID:15883184; IEA
- RPS9 (ribosomal protein S9): located in, NAS PMID:7772601
- RRBP1: located in, TAS PMID:9628588
- SERP1 (stress associated endoplasmic reticulum protein 1): located in, TAS PMID:10601334
- SF1 (splicing factor 1): located in, NAS PMID:8752089
- SRP68 (signal recognition particle 68): located in, TAS PMID:10618370

Genes annotated directly: located in, IEA (133):
RPL37A, MRPL2, MRPL12, MRPL27, MRPS16, MRPS23, RPS6, RPL8, MRPL49, RPS12, LOC124906869, MRPL17, Homo sapiens (human) 5S ribosomal RNA (ENSG00000278457.1), RPL4, SNCA, FXR1, UBA52, RPL41, RNA5S1, LOC124906084, RPL19, LOC102723573, RPL28, Homo sapiens (human) HSALNT0187711, RPL39L,
MRPL9, RPL34, RPS14, A0AAG2SUK6, DGUOK-AS1, A0ABB0MV19, RPL36, RNA28SN2, MRPS18A, Homo sapiens (human) HSALNT0197665, MRPS18B, MRPL24, RPL21, RPL32, MRPL18, LOC105376426, RPLP1, RPL22L1, RPL27A, LOC105374910, MRPL16, MRPL14, RPS8, RPL11, RPSA,
MRPL11, RPL39, RPL31, RPL37AP8, SLC35B3-AS1, MRPS11, DMD, MRPS17, MT3, MRPS21, MRPL22, EEF2, RPS24, RPSA2, MRPL23, MRPS15, RPS15, TMEM161B-DT, MRPL35, Homo sapiens (human) HSALNT0197666, RPS27L, MRPL33, RPL29, RPL14, LOC100506207,
RPL35A, MRPS2, ST7-AS1, HULC, RPS20, LOC102723409, RPS27A, Homo sapiens (human) HSALNT0187710, RPS21, MRPS5, LINC01766, MRPL36, FAU, LOC105377841, MRPL37, MRPL48, MRPS14, MRPL34, RPS2, MRPS9, RPL3, RPS15A, RPL38, MRPS30, Homo sapiens (human) 5S ribosomal RNA (ENSG00000276861.1),
RPL6, RPS3A, RPL13, RNA5S9, RPL17, MRPL20, RPL26, RPL39P5, RPL18, RPLP2, RPL5, RPS16, RPL12, RPL26L1, RPS26P11, RPL36AL, PNPT1, MRPS10, LINC00537, MRPS18C, LINC00273, MRPS6, RPL18A, MRPL3, RPL23A,
RPL13AP3, RPL37, RPS4Y2, MRPL19, RPL10, RPL35, LZTS1-AS1, MRPL21

Genes annotated directly: is active in, IBA | located in, IEA (4):
MRPL13 MRPL4 MRPS12 RPL13A

Complexes and other annotated entities (269):
- 12S ribosomal RNA: located in, IEA
- 16S mitochondrial rRNA from Homo sapiens (PDB 6ZSC, chain XA): located in, IEA
- 16S mitochondrial rRNA from Homo sapiens (PDB 6ZSD, chain XA): located in, IEA
- 16S mitochondrial rRNA from Homo sapiens (PDB 6ZSG, chain XA): located in, IEA
- 16S mitochondrial rRNA from Homo sapiens (PDB 7OG4, chain XA): located in, IEA
- 16S mitochondrial rRNA from Homo sapiens (PDB 7QI4, chain A): located in, IEA
- 16S mitochondrial rRNA, DNA (30-MER),16S mitochondrial rRNA from Homo sapiens (PDB 7ODS, chain A): located in, IEA
- 16S mitochondrial rRNA, DNA (31-MER),16S mitochondrial rRNA from Homo sapiens (PDB 7ODR, chain A): located in, IEA
- 16S ribosomal RNA: located in, IEA
- 16S ribosomal RNA from Homo sapiens (PDB 6I9R, chain A): located in, IEA
- 16S ribosomal RNA from Homo sapiens (PDB 6NU2, chain A): located in, IEA
- 16S ribosomal RNA from Homo sapiens (PDB 6ZS9, chain XA): located in, IEA
- 16S ribosomal RNA from Homo sapiens (PDB 7OIC, chain A): located in, IEA
- 16S ribosomal RNA from Homo sapiens (PDB 7PD3, chain A): located in, IEA
- 16S ribosomal RNA from Homo sapiens (PDB 7QH7, chain A): located in, IEA
- 16S rRNA: located in, IEA
- 18S ribosomal RNA: located in, IEA
- 18S Ribosomal RNA from Homo sapiens (PDB 6FEC, chain A): located in, IEA
- 18S Ribosomal RNA from Homo sapiens (PDB 6OLG, chain B1): located in, IEA
- 18S Ribosomal RNA from Homo sapiens (PDB 6OM0, chain S2): located in, IEA
- 18S Ribosomal RNA from Homo sapiens (PDB 6ZVJ, chain 2): located in, IEA
- 18S Ribosomal RNA from Homo sapiens (PDB 7TQL, chain 2): located in, IEA
- 18S Ribosomal RNA from Homo sapiens (PDB 8JDK, chain w): located in, IEA
- 18S rRNA (1740-MER) from Homo sapiens (PDB 6QZP, chain S2): located in, IEA
- 28S ribosomal RNA: located in, IEA
- 28S ribosomal RNA from Homo sapiens (PDB 8FKY, chain L3): located in, IEA
- 5S ribosomal RNA: located in, IEA
- 5S ribosomal RNA (ENSG00000273928.1): located in, IEA
- 5S ribosomal RNA (ENSG00000275999.1): located in, IEA
- 5S ribosomal RNA (ENSG00000277584.1): located in, IEA
- 5S ribosomal RNA (ENSG00000278779.1): located in, IEA
- 5S ribosomal RNA (multiple genes): located in, IEA
- 5S ribosomal RNA from Homo sapiens (PDB 8IPX, chain 3): located in, IEA
- 5S ribosomal RNA from Homo sapiens (PDB 9GMO, chain B): located in, IEA
- 5S rRNA: located in, IEA
- ATOH7: located in, IEA
- Eukaryotic large subunit ribosomal RNA: located in, IEA
- hepatocellular carcinoma up-regulated long non- coding RNA: located in, IEA
- HSALNT0010055: located in, IEA
- HSALNT0010061: located in, IEA
- HSALNT0014693: located in, IEA
- HSALNT0016930: located in, IEA
- HSALNT0018068: located in, IEA
- HSALNT0023397: located in, IEA
- HSALNT0034086: located in, IEA
- HSALNT0034598: located in, IEA
- HSALNT0040030: located in, IEA
- HSALNT0042339: located in, IEA
- HSALNT0056170: located in, IEA
- HSALNT0060780: located in, IEA
- HSALNT0060879: located in, IEA
- HSALNT0065378: located in, IEA
- HSALNT0076578: located in, IEA
- HSALNT0088051: located in, IEA
- HSALNT0088052: located in, IEA
- HSALNT0094922: located in, IEA
- HSALNT0095855: located in, IEA
- HSALNT0101028: located in, IEA
- HSALNT0102065: located in, IEA
- HSALNT0106369: located in, IEA
- HSALNT0106377: located in, IEA
- HSALNT0107918: located in, IEA
- HSALNT0107919: located in, IEA
- HSALNT0113750: located in, IEA
- HSALNT0127790: located in, IEA
- HSALNT0133807: located in, IEA
- HSALNT0134434: located in, IEA
- HSALNT0134673: located in, IEA
- HSALNT0149590: located in, IEA
- HSALNT0158687: located in, IEA
- HSALNT0160483: located in, IEA
- HSALNT0173371: located in, IEA
- HSALNT0175349: located in, IEA
- HSALNT0180852: located in, IEA
- HSALNT0186375: located in, IEA
- HSALNT0186376: located in, IEA
- HSALNT0187715: located in, IEA
- HSALNT0191561: located in, IEA
- HSALNT0191562: located in, IEA
- HSALNT0191568: located in, IEA
- HSALNT0191569: located in, IEA
- HSALNT0191570: located in, IEA
- HSALNT0191571: located in, IEA
- HSALNT0191572: located in, IEA
- HSALNT0191581: located in, IEA
- HSALNT0191582: located in, IEA
- HSALNT0191583: located in, IEA
- HSALNT0191584: located in, IEA
- HSALNT0191586: located in, IEA
- HSALNT0191588: located in, IEA
- HSALNT0191598: located in, IEA
- HSALNT0194244: located in, IEA
- HSALNT0197059: located in, IEA
- HSALNT0197060: located in, IEA
- HSALNT0197663: located in, IEA
- HSALNT0197664: located in, IEA
- HSALNT0197683: located in, IEA
- HSALNT0206405: located in, IEA
- HSALNT0207792: located in, IEA
- HSALNT0222382: located in, IEA
- HSALNT0230846: located in, IEA
- HSALNT0230850: located in, IEA
- HSALNT0233898: located in, IEA
- HSALNT0239735: located in, IEA
- HSALNT0239736: located in, IEA
- HSALNT0239737: located in, IEA
- HSALNT0245132: located in, IEA
- HSALNT0249675: located in, IEA
- HSALNT0251039: located in, IEA
- HSALNT0258930: located in, IEA
- HSALNT0263781: located in, IEA
- HSALNT0263782: located in, IEA
- HSALNT0265653: located in, IEA
- HSALNT0270742: located in, IEA
- HSALNT0270743: located in, IEA
- HSALNT0272762: located in, IEA
- HSALNT0281318: located in, IEA
- HSALNT0281319: located in, IEA
- HSALNT0283400: located in, IEA
- HSALNT0283401: located in, IEA
- HSALNT0286683: located in, IEA
- HSALNT0286684: located in, IEA
- HSALNT0286685: located in, IEA
- HSALNT0286686: located in, IEA
- HSALNT0288471: located in, IEA
- HSALNT0293601: located in, IEA
- HSALNT0303797: located in, IEA
- HSALNT0308379: located in, IEA
- HSALNT0320352: located in, IEA
- HSALNT0345808: located in, IEA
- HSALNT0345809: located in, IEA
- HSALNT0345811: located in, IEA
- HSALNT0347618: located in, IEA
- HSALNT0347621: located in, IEA
- HSALNT0349067: located in, IEA
- HSALNT0354386: located in, IEA
- HSALNT0354387: located in, IEA
- HSALNT0354388: located in, IEA
- HSALNT0354389: located in, IEA
- HSALNT0354390: located in, IEA
- HSALNT0367095: located in, IEA
- HSALNT0371522: located in, IEA
- HSALNT0371525: located in, IEA
- HSALNT0371860: located in, IEA
- HSALNT0371861: located in, IEA
- HSALNT0371862: located in, IEA
- HSALNT0371864: located in, IEA
- HSALNT0371867: located in, IEA
- HSALNT0377637: located in, IEA
- HSALNT0388931: located in, IEA
- HSALNT0389452: located in, IEA
- HSALNT0393692: located in, IEA
- HSALNT0397636: located in, IEA
- HSALNT0398010: located in, IEA
- HSALNT0398011: located in, IEA
- HSALNT0398974: located in, IEA
- HSALNT0402705: located in, IEA
- HSALNT0402708: located in, IEA
- HSALNT0402714: located in, IEA
- HSALNT0402722: located in, IEA
- HSALNT0402730: located in, IEA
- HSALNT0402737: located in, IEA
- HSALNT0402738: located in, IEA
- HSALNT0402739: located in, IEA
- HSALNT0402761: located in, IEA
- HSALNT0409308: located in, IEA
- HSALNT0409309: located in, IEA
- HSALNT0409311: located in, IEA
- HSALNT0409312: located in, IEA
- HSALNT0409314: located in, IEA
- HSALNT0409315: located in, IEA
- HSALNT0409316: located in, IEA
- HSALNT0409397: located in, IEA
- large subunit ribosomal RNA: located in, IEA
- LHRI_LNC1601.1: located in, IEA
- LHRI_LNC1602.10: located in, IEA
- LHRI_LNC1602.12: located in, IEA
- LHRI_LNC1602.13: located in, IEA
- LHRI_LNC1602.21: located in, IEA
- LHRI_LNC1602.28: located in, IEA
- LHRI_LNC1602.6: located in, IEA
- LHRI_LNC1603.11: located in, IEA
- LHRI_LNC1603.2: located in, IEA
- LHRI_LNC1603.20: located in, IEA
- LHRI_LNC1603.25: located in, IEA
- LHRI_LNC1603.33: located in, IEA
- LHRI_LNC1603.6: located in, IEA
- LHRI_LNC1604.1: located in, IEA
- LHRI_LNC1605.1: located in, IEA
- LHRI_LNC1605.12: located in, IEA
- LHRI_LNC1605.13: located in, IEA
- LHRI_LNC1605.14: located in, IEA
- LHRI_LNC1605.15: located in, IEA
- LHRI_LNC1605.17: located in, IEA
- LHRI_LNC1605.18: located in, IEA
- LHRI_LNC1605.8: located in, IEA
- LHRI_LNC1606.1: located in, IEA
- LHRI_LNC27.1: located in, IEA
- LHRI_LNC27.2: located in, IEA
- LHRI_LNC27.3: located in, IEA
- LHRI_LNC27.4: located in, IEA
- LHRI_LNC27.6: located in, IEA
- LHRI_LNC29.10: located in, IEA
- LHRI_LNC29.11: located in, IEA
- LHRI_LNC29.13: located in, IEA
- LHRI_LNC29.14: located in, IEA
- LHRI_LNC29.5: located in, IEA
- LHRI_LNC29.7: located in, IEA
- LHRI_LNC29.8: located in, IEA
- LHRI_LNC678.2: located in, IEA
- LHRI_LNC681.1: located in, IEA
- LHRI_LNC681.4: located in, IEA
- LHRI_LNC686.1: located in, IEA
- LHRI_LNC686.15: located in, IEA
- LHRI_LNC686.16: located in, IEA
- LHRI_LNC686.19: located in, IEA
- LHRI_LNC686.22: located in, IEA
- LHRI_LNC686.26: located in, IEA
- LHRI_LNC686.30: located in, IEA
- LHRI_LNC686.35: located in, IEA
- lncAB367.1: located in, IEA
- lncAB370.3: located in, IEA
- lncAB519.1: located in, IEA
- LNC_000006: located in, IEA
- LNC_000012: located in, IEA
- mitochondrially encoded 16S rRNA (MT-RNR2): located in, IEA
- non-coding RNA: located in, IEA
- non-protein coding lnc-ATP6V1D-3:1: located in, IEA
- non-protein coding lnc-CEACAM21-5:6: located in, IEA
- non-protein coding lnc-CRKL-2:1: located in, IEA
- non-protein coding lnc-GPR39-10:2: located in, IEA
- non-protein coding lnc-GPR39-10:3: located in, IEA
- non-protein coding lnc-GPR39-7:1: located in, IEA
- non-protein coding lnc-GSTT2B-4:1: located in, IEA
- non-protein coding lnc-KCNE1B-3:1: located in, IEA
- non-protein coding lnc-KCNE1B-3:2: located in, IEA
- non-protein coding lnc-KCNE1B-3:5: located in, IEA
- non-protein coding lnc-KCNE1B-3:6: located in, IEA
- non-protein coding lnc-KCNE1B-3:9: located in, IEA
- non-protein coding lnc-RBM3-2:1: located in, IEA
- non-protein coding lnc-REG3G-6:1: located in, IEA
- non-protein coding lnc-SRPK2-1:18: located in, IEA
- non-protein coding lnc-SRPK2-1:8: located in, IEA
- non-protein coding lnc-SRPK2-1:9: located in, IEA
- non-protein coding lnc-TP53TG3F-20:1: located in, IEA
- non-protein coding lnc-TSPY10-14:1: located in, IEA
- non-protein coding lnc-ZNF814-1:1: located in, IEA
- novel transcript: located in, IEA
- novel transcript, antisense to ATP4A: located in, IEA
- novel transcript, sense intronic to ZNF814: located in, IEA
- novel transcript, similar to YY1 associated myogenesis RNA 1 YAM1: located in, IEA
- partial 12S ribosomal RNA: located in, IEA
- partial 16S ribosomal RNA: located in, IEA
- partial 28S ribosomal RNA: located in, IEA
- partial 5SN1 small nucleolar RNA: located in, IEA
- partial large subunit ribosomal RNA: located in, IEA
- partial ribosomal RNA: located in, IEA
- partial small subunit ribosomal RNA: located in, IEA
- PREDICTED lncRNA (TCONS_00152197): located in, IEA
- PREDICTED lncRNA (TCONS_00173942): located in, IEA
- ribosomal RNA: located in, IEA
- RN5S: located in, IEA
- RNA, 45S pre-ribosomal N3 (RNA45SN3): located in, IEA
- RNA, 45S pre-ribosomal N5 (RNA45SN5): located in, IEA
- RNA, 5S ribosomal 17 (ENSG00000285158.1): located in, IEA
- rRNA-5S_rRNA-related: located in, IEA
- SNORD15A: located in, IEA
- sRNA (ENSG00000276019.1): located in, IEA
- TMEM161B divergent transcript: located in, IEA

Further genes annotated to more specific terms (77):
ABCE1, APOD, ASCC2, ASCC3, AURKAIP1, CHCHD1, DAP3, DDX3X, DHX29, EIF2AK4, ETF1, GADD45GIP1, GSPT1, HBS1L, ISG15, LARP4, LTN1, MRPL1, MRPL10, MRPL15, MRPL28, MRPL30, MRPL32, MRPL38, MRPL39,
MRPL40, MRPL41, MRPL42, MRPL43, MRPL44, MRPL45, MRPL46, MRPL47, MRPL50, MRPL51, MRPL52, MRPL53, MRPL54, MRPL55, MRPL57, MRPL58, MRPS22, MRPS24, MRPS25, MRPS26, MRPS27, MRPS28, MRPS31, MRPS33, MRPS34,
MRPS35, MTG1, MTG2, NEMF, NPM1, PELO, PTCD3, RACK1, RBM3, RIOK3, RNF10, RNF14, RNF25, RPL10A, RPL24, RPL30, RPL7, RPL7L1, RPLP0, RPLP0P6, RPS10P5, TIFAB, UBB, UBC, USP10,
ZCCHC17, ZNF598

GO term: ribosome
An intracellular organelle, about 200 A in diameter, consisting of RNA and protein. It is the site of protein biosynthesis resulting from translation of messenger RNA (mRNA). It consists of two subunits, one large and one small, each containing only protein and RNA. Both the ribosome and its subunits are characterized by their sedimentation coefficients, expressed in Svedberg units (symbol: S). Hence, the prokaryotic ribosome (70S) comprises a large (50S) subunit and a small (30S) subunit, while the eukaryotic ribosome (80S) comprises a large (60S) subunit and a small (40S) subunit. Two sites on the ribosomal large subunit are involved in translation, namely the aminoacyl site (A site) and peptidyl site (P site). Ribosomes from prokaryotes, eukaryotes, mitochondria, and chloroplasts have characteristically distinct ribosomal proteins.
Identifier: GO:0005840
Parent terms: is a intracellular membraneless organelle
Child terms with annotated genes: organellar ribosome (85); cytosolic ribosome (122); ribosomal subunit (185)
